Organism: Homo sapiens
Source: ChEA3 tissue library, ovary
Content: genes co-expressed with the factor in samples of this tissue

Co-expressed genes (300):
KCNJ3, PPM1N, FGF23, NEUROD1, MAFF, KCNJ2, SWSAP1, LCMT2, Z97634.3, KAT7, DOC2A, SLC25A48, RP11-38O23.4, SYCP3, GBP1P1, PAQR7, ATAD3C, PRRG3, PRR19, CELF4, ZNF726, CTC-479C5.12, ZNF70, GCC1, LPAR4,
SLC4A1, CYTH1, MLLT3, RP11-354K4.1, IER2, CHST5, HEPACAM, SIRT7, MARCKSL1P2, PLEKHA3, RPP14, FTO, AL928654.7, ATG10, CHMP3, SLC24A2, CSNK1A1, RPSAP48, PPP2R2C, BDH1, MAP3K6, GDPGP1, EFHD2, ZNF333, TRIM22,
OGG1, AP003068.18, CCDC74BP1, HPS6, FGF8, LA16C-431H6.6, TBR1, COL28A1, PTPN18, SPIB, TLCD3B, TMEM213, SCN3B, ARPC4, TCF25, GNG4, GPM6A, KDF1, UFD1, NCALD, CTD-2206N4.4, NACA4P, EI24, OAZ1, SLITRK5,
ZSCAN22, RPL12P16, NKX6-2, REDIC1, AC006509.7, GPANK1, ACAP1, RP1-296G17.3, AC110926.4, ETFB, RP11-113I24.1, CYP27C1, CAPN12, CEMP1, RAB24, RPL10AP2, AC110615.1, ZNF302, TARS3, COPRS, NCBP2AS2, GCM1, MRPS33, APOBEC3C, MTND5P11,
MAN1C1, PRORY, CFLAR, LRRC19, ARHGEF26, C3orf62, CTC-539A10.7, CHRNE, CR1, LCE3D, RPL26P37, SULT1B1, GYG2P1, APC2, HTN3, NUDT16L1, KB-1980E6.2, MRNIP, TBX6, ARL11, DLEC1, AC079150.2, RPS20P4, ATG7, KLLN,
RPL10P3, CCDC159, DPP6, INO80C, EMC3-AS1, AC019109.1, PDE4A, RP11-617J18.1, RP5-961K14.2, ZNF284, MTND6P12, CLEC7A, RP11-715G15.2, MRPL28, FAM110A, GPR137C, CTD-2062F14.2, RP11-356M20.2, ARL8A, SUMO4, NADK2, PCDHGB6, RP11-691N7.6, CNOT2, FSD2,
FAM161B, MX2, COL8A1, ADGRD2, RSKR, FAM221B, GMPSP1, STARD5, RP11-648O15.1, PTK6, UQCC3, SPP2, ZNF101P2, CMKLR1, RP11-310N16.1, HRNR, NPB, RPS28, DRC11, CCR4, MPHOSPH9, CTD-2510F5.6, RP11-510I21.1, CTD-2026D20.3, RP11-483G21.3,
ZNF324B, RP11-618P17.4, AP000347.2, MOCS3, CRIPTO, KRT18P13, IGFLR1, PDCD6IPP2, MYO1G, RP11-562I5.1, RP11-10O17.1, SPDYA, HMGB1P22, ALG14, CTB-134H23.3, LILRB4, MTMR12, RPSAP55, DROSHA, RP11-328L11.1, ARID3A, PKP1, ING5, UBE2Q2P9, RPL12P13,
ZNF683, DHRS1, LLNLF-187D8.1, STX4, TRABD, RAD51L3-RFFL, RP1-278E11.3, CSNK1E, C15orf61, TBC1D8, WI2-89927D4.1, CTRL, SLA2, PDZD7, TAS2R30, DPY19L1P1, GPR35, RNF122, PCDHB1, DSC2, PPP1R37, NDUFAF8, INMT, LAMTOR3P2, RHBG,
FLT3LG, RPS23P8, RP3-399J4.2, SULT1A3, BCLAF3, PEAK3, STK11, RPS6P7, CTD-2538G9.3, ZNF785, BRD9, PLA2G4C, MORN3, RRN3P3, RP4-675G8.3, LILRA5, SHOX, CTDP1, RP11-118N24.2, F2RL3, DNAJB5P1, PABPC1P11, DR1, TIPE1, MT-ND2,
CACNA1D, GMIP, DSG3, BCL7B, GIMAP7, CXCR6, CFAP54, ASB9, TMEM125, ZNF397, NOP56P1, AC137675.1, TCTN1, RP11-1437A8.7, RP11-23E10.7, RP11-5K16.3, RP6-166C19.12, RP6-166C19.13, RP6-166C19.15, RP6-166C19.19, RP6-166C19.21, EXOC3, LL22NC03-84E4.11, PNPLA1, ZNF630,
SINHCAFP3, RP11-726G23.3, DZANK1, SHISA9, RAB12, RP11-129I12.3, CYP3A137P, RP11-774G5.1, RP11-395E19.5, TRAPPC2P4, AL645922.1, CR753845.1, CTD-2057D4.2, AC005042.1, AC006335.10, AC006335.6, AC006366.3, AC006445.1, AC006499.9, AC007274.2, AC007322.1, AC007322.3, AC007322.5, AC007322.7, AC007742.3

Transcription factor: ZNF688 (zinc finger protein 688)
